# mmu-miR-5126

Organism: Mus musculus
Source: Enrichr library miRTarBase 2017
Set type: experimentally supported targets of a microRNA
Resource: http://mirtarbase.mbc.nctu.edu.tw/

Genes (10):
Bach2, Dicer1, Ecm2, Gnl3l, Luc7l2, Mtcl2, Nedd4l, Poglut3, Thap2, Zmat3
